# O-phospho-L-serine:2-oxoglutarate aminotransferase activity (GO:0004648)

Organism: Homo sapiens
Source: miEAA, GO Annotations indirect mature

microRNAs (77):
- hsa-miR-646
- hsa-miR-548z
- hsa-miR-548bb-3p
- hsa-miR-4477a
- hsa-miR-5195-3p
- hsa-miR-548ac
- hsa-miR-424-5p
- hsa-miR-125b-5p
- hsa-miR-15b-5p
- hsa-miR-548aj-3p
- hsa-miR-302a-5p
- hsa-miR-548ah-3p
- hsa-miR-15a-5p
- hsa-miR-6867-5p
- hsa-miR-195-5p
- hsa-miR-642b-5p
- hsa-miR-504-5p
- hsa-miR-1277-5p
- hsa-miR-155-5p
- hsa-miR-186-5p
- hsa-miR-6838-5p
- hsa-miR-548n
- hsa-miR-1224-3p
- hsa-miR-516a-3p
- hsa-miR-203a-3p
- hsa-miR-548am-3p
- hsa-miR-3978
- hsa-miR-548j-3p
- hsa-miR-18a-5p
- hsa-miR-503-5p
- hsa-miR-1297
- hsa-miR-548h-3p
- hsa-miR-4790-3p
- hsa-miR-2115-5p
- hsa-miR-1260a
- hsa-miR-548aq-3p
- hsa-miR-708-3p
- hsa-miR-7162-5p
- hsa-miR-4524a-5p
- hsa-miR-497-5p
- hsa-miR-26b-5p
- hsa-miR-562
- hsa-miR-3200-3p
- hsa-miR-8067
- hsa-miR-16-5p
- hsa-miR-4433a-5p
- hsa-miR-124-5p
- hsa-miR-140-3p
- hsa-miR-4742-5p
- hsa-miR-516b-3p
- hsa-miR-510-3p
- hsa-miR-33a-5p
- hsa-miR-545-3p
- hsa-miR-33b-5p
- hsa-miR-3646
- hsa-miR-548d-3p
- hsa-miR-4735-3p
- hsa-miR-145-5p
- hsa-miR-548an
- hsa-miR-508-5p
- hsa-miR-3662
- hsa-miR-5692a
- hsa-miR-548e-5p
- hsa-miR-26a-5p
- hsa-miR-6508-5p
- hsa-miR-548ae-3p
- hsa-miR-548x-3p
- hsa-miR-4639-5p
- hsa-miR-4524b-5p
- hsa-miR-4465
- hsa-miR-1468-3p
- hsa-miR-18b-5p
- hsa-miR-1260b
- hsa-miR-126-5p
- hsa-miR-548c-3p
- hsa-miR-342-3p
- hsa-miR-1-3p
